mycosis fungoides
Xenopus laevis, Alliance of Genome Resources disease annotations

A chronic, malignant T-cell lymphoma of the skin. In the late stages, the LYMPH NODES and viscera are affected.

Identifier: DOID:8691
Synonyms: MF; mycosis fungoides lymphoma
Parent terms: is a primary cutaneous T-cell non-Hodgkin lymphoma
Evidence codes: IEA electronic annotation

Associated genes (5):
- sod2.L (superoxide dismutase 2 L homeolog): marker via orthology, IEA based on SOD2 (Hsa)
- clu.L (clusterin L homeolog): marker via orthology, IEA based on CLU (Hsa)
- sod2.S (superoxide dismutase 2 S homeolog): marker via orthology, IEA based on SOD2 (Hsa)
- hif1a.S (hypoxia inducible factor 1 subunit alpha S homeolog): marker via orthology, IEA based on HIF1A (Hsa)
- hif1a.L (hypoxia inducible factor 1 subunit alpha L homeolog): marker via orthology, IEA based on HIF1A (Hsa)
